MTF2 (metal response element binding transcription factor 2)
Homo sapiens, TransmiR v3, ChIP-seq

Level 1: binding at a predicted promoter (102):
- hsa-mir-4540
- hsa-mir-7973-2
- hsa-mir-5189
- hsa-mir-1272
- hsa-mir-548v
- hsa-mir-3125
- hsa-mir-3183
- hsa-mir-657
- hsa-mir-196a-1
- hsa-mir-1302-10
- hsa-mir-6813
- hsa-mir-12136
- hsa-mir-4281
- hsa-mir-3648-2
- hsa-mir-346
- hsa-mir-3619
- hsa-mir-6795
- hsa-mir-203b
- hsa-mir-921
- hsa-mir-92b
- hsa-mir-11181
- hsa-mir-3605
- hsa-mir-4520-1
- hsa-mir-181d
- hsa-mir-181c
- hsa-mir-615
- hsa-mir-7161
- hsa-mir-3666
- hsa-mir-1301
- hsa-mir-3943
- hsa-mir-12116
- hsa-mir-1284
- hsa-mir-4486
- hsa-mir-4683
- hsa-mir-5186
- hsa-mir-3085
- hsa-mir-4520-2
- hsa-mir-4688
- hsa-mir-4726
- hsa-mir-3920
- hsa-mir-663a
- hsa-mir-4674
- hsa-mir-6814
- hsa-mir-4503
- hsa-mir-6731
- hsa-mir-551b
- hsa-mir-4632
- hsa-mir-4734
- hsa-mir-10396a
- hsa-mir-338
- hsa-let-7b
- hsa-mir-124-3
- hsa-mir-3194
- hsa-mir-5191
- hsa-mir-12128
- hsa-let-7a-3
- hsa-mir-4476
- hsa-mir-1231
- hsa-mir-6759
- hsa-mir-204
- hsa-mir-8078
- hsa-mir-5002
- hsa-mir-7-3
- hsa-mir-4501
- hsa-mir-1243
- hsa-mir-4681
- hsa-mir-4673
- hsa-mir-455
- hsa-mir-4301
- hsa-mir-1181
- hsa-mir-8082
- hsa-mir-6859-2
- hsa-mir-769
- hsa-mir-6086
- hsa-mir-4737
- hsa-mir-1286
- hsa-mir-4464
- hsa-mir-10a
- hsa-mir-8065
- hsa-mir-133a-2
- hsa-mir-3935
- hsa-mir-6083
- hsa-mir-383
- hsa-mir-9-2
- hsa-mir-196b
- hsa-mir-1-1
- hsa-mir-4274
- hsa-mir-943
- hsa-mir-1302-3
- hsa-mir-4488
- hsa-mir-4783
- hsa-mir-6720
- hsa-mir-4763
- hsa-mir-3659
- hsa-mir-6131
- hsa-mir-1469
- hsa-mir-4793
- hsa-mir-4798
- hsa-mir-7846
- hsa-mir-135b
- hsa-mir-9-1
- hsa-mir-5680

Level 2: binding at a promoter supported by high-throughput data (57):
hsa-mir-10b, hsa-mir-1224, hsa-mir-1247, hsa-mir-1250, hsa-mir-1253, hsa-mir-1256, hsa-mir-1289-2, hsa-mir-139, hsa-mir-155, hsa-mir-187, hsa-mir-198, hsa-mir-203a, hsa-mir-2909, hsa-mir-3131, hsa-mir-3151, hsa-mir-3929, hsa-mir-4251, hsa-mir-4254, hsa-mir-4297, hsa-mir-4317, hsa-mir-4320, hsa-mir-4323, hsa-mir-4446, hsa-mir-4485, hsa-mir-4526,
hsa-mir-4634, hsa-mir-4644, hsa-mir-4696, hsa-mir-4713, hsa-mir-4724, hsa-mir-4730, hsa-mir-4731, hsa-mir-4786, hsa-mir-4787, hsa-mir-5000, hsa-mir-5001, hsa-mir-5190, hsa-mir-5572, hsa-mir-5586, hsa-mir-5682, hsa-mir-5691, hsa-mir-582, hsa-mir-592, hsa-mir-598, hsa-mir-605, hsa-mir-6512, hsa-mir-6774, hsa-mir-6811, hsa-mir-6859-3, hsa-mir-6866,
hsa-mir-7152, hsa-mir-7157, hsa-mir-762, hsa-mir-7843, hsa-mir-8057, hsa-mir-8073, hsa-mir-95
